GO0071559 response to transforming growth factor beta stimulus
Homo sapiens, miEAA, miRWalk GO mature

microRNAs (29):
hsa-miR-215-5p, hsa-miR-301a-3p, hsa-miR-92a-3p, hsa-miR-130a-3p, hsa-miR-183-5p, hsa-miR-182-5p, hsa-miR-18a-5p, hsa-miR-186-5p, hsa-miR-93-5p, hsa-miR-26a-5p, hsa-miR-155-5p, hsa-miR-19a-3p, hsa-miR-483-3p, hsa-miR-375-3p, hsa-miR-224-5p, hsa-miR-17-5p, hsa-miR-25-3p, hsa-miR-454-3p, hsa-miR-146a-5p, hsa-miR-20a-5p, hsa-miR-335-5p, hsa-miR-192-5p, hsa-miR-130b-3p, hsa-miR-769-5p, hsa-miR-19b-3p,
hsa-miR-124-3p, hsa-miR-9-3p, hsa-miR-26b-5p, hsa-miR-199a-5p
